# E2F6_ENCODE (part 1 of 2)

Organism: Homo sapiens
Source: Enrichr library ENCODE and ChEA Consensus TFs from ChIP-X
Set type: target genes near binding peaks of a transcription factor in ChIP experiments

Genes (3245):
BRI3BP, CACNA1G, UBE2B, NUF2, FJX1, PUF60, CCAR1, ANKRD63, UFD1, DEAF1, CEP95, ANAPC11, KLF4, MIR1204, ZBTB24, DNAAF6, MIR4470, KLF10, ZFAT, TMEM268, CISH, LOC440600, DDX59, C9orf43, EIF4G3,
KCNK5, PHPT1, NAT9, MBOAT1, SQSTM1, MIR4488, PFN4, RSRC2, PGAP4, DBNDD2, ANKRD13C-DT, FSAF1, ATG10, TIPARP, TUBGCP5, GALNT4, MGC12916, WBP4, ZNF512, ATF5, RP9P, KCNK15, PASK, CAMK2N2, GTF3C3,
YME1L1, PIGW, DUSP14, GABRE, TRIM33, RFC5, PTPDC1, TULP3, LOC155060, TIMELESS, THUMPD2, NR2C2AP, CLUH, AVPI1, STAG1, TMEM138, FIRRM, LIG3, SNRK, ZNF280D, ERP29, RAB35, GPR176, GPD1L, LINC00471,
EFCAB7, NASP, MRNIP, SIVA1, TMPO, RANBP2, PPM1K, CLTB, SLC8B1, RPUSD1, SREBF1, SLC33A1, SDF4, CROT, CDIN1, SPTLC2, ITPKA, POGK, TSGA10, NUDT19, EIF3D, FANCG, HAGH, RPP25, MAD2L1BP,
ZFYVE27, CYP51A1, ARL16, CREBBP, C3orf52, MCPH1, PSMD5, SOCS5, SLC9A5, TMEM17, RRP1B, KLHL27, UBA2, RCBTB2, EZR, PPFIA3, PMM1, STMN1, CATSPERD, EXOSC3, METTL23, SNORD27, IGSF9, ZNF613, ENTR1,
MPLKIP, SP4, MRPL40, POMT1, MCM3, ELF4, VPS16, DTNBP1, ETV1, ANTKMT, ANAPC13, AIMP2, TEAD3, ATOH7, C11orf71, C3orf70, UTP18, PPP2R3C, EIF2B3, SOX12, NGLY1, RSPH3, SLC22A5, DHX15, TIGD1,
RALY, MIR449C, CLN6, ODAD1, PDSS1, STK32C, DEPDC1B, ZNF428, LOC100130950, MFAP3L, HMGXB4, UNK, MSL2, TNKS2, PA2G4, TSR1, KCNQ5, LOC100130691, UNC79, DGAT1, ST3GAL3, PAFAH1B2, THEM6, C19orf73, DIABLO,
NPRL3, TDRKH, ETFB, FAM3C, CMTR2, TIFA, TEX19, BRF1, PLSCR1, CACNB3, YDJC, IFT38, DSN1, TRIM37, DHDDS, RPS6KA5, SMDT1, POLR1G, SLC27A2, GIT1, MEX3B, ACVR2B, NSD2, ZMAT1, CSTF2,
CMPK2, ABCA3, HNRNPF, LOC100506368, VPS26B, NAA20, NNT, NTMT1, ZNF687, GATD1, EID1, MRPL34, ZNF598, ERMARD, SNORD54, KLF11, KRTCAP2, DDX50, EPAS1, SLC39A6, HAGHL, MIR1469, DNAAF2, PSMD3, ZBTB47,
CTSL, MIR636, CCDC6, SYNGR4, ZNF786, GYG1, ZIC2, MSH2, GAD1, LOC100130987, AGFG2, RNF8, LOC100131564, NTRK1, OSBPL8, UBE2S, CBX3P2, LRR1, RNF121, C17orf100, GOLT1B, EIF4E2, FBXO45, SETD5, NACC2,
EIF3A, CDK13, AKAP1, MRFAP1, SMIM19, P3H4, CIMIP6, LOC728743, UPF3B, MCUB, METTL5, NR1D2, RAI14, ACBD6, MTHFD1, SUCLG1, MED10, MRRF, ZNF354B, MTHFD1L, CEP295, MRPL45P2, LIMD1, PRR11, SNORD50A,
PEX1, PKM, MAP4, MAX, NOLC1, NCR3LG1, SLC68A1, GCFC2, TCF25, C2CD4A, RPS5, RAPGEF3, TENT5A, ZNF696, CTSA, KIFC3, MBLAC2, RPS6KC1, DYRK3, RBM18, CLGN, MYC, BRWD1-AS1, FICD, UBR4,
ARHGAP22, SFT2D3, DIAPH1, CYB561A3, FRG1, PPAT, ARK2N, SLMO2-ATP5E, GART, GEMIN7, CHP1, TTC3, ERCC6L, CCDC7, TWSG1, CERS6, DICER1-AS1, LETMD1, SURF6, KRI1, QKI, SNORD25, FAM161B, ACAD9, ZFAND5,
FGD6, NME4, ZNF566, IMMP2L, MCM7, AUP1, MIR3936HG, XRRA1, TLL2, CCDC25, STARD7, ZNF37BP, DHX34, PDS5A, GALC, ERN1, GAPDH, TMED5, PEDS1, ZC2HC1C, FNIP2, HINFP, TMEM263, ANKHD1-EIF4EBP3, UXS1,
ZBTB5, NEK11, TMEM237, IER5, C15orf61, ABLIM3, FOXP1, DNLZ, ZRANB3, CCDC83, TNFRSF10A-DT, PER3, EIF3J, FERRY3, DYM, MAFA, CBS, RPL10, MIR4754, DTL, BHLHE40, HIPK2, WDR53, CPQ, SCP2,
STARD9, SRSF10, AGK, SERF2, SUPT3H, SUPT16H, ZSWIM7, DSCC1, MIR760, CD46, WWOX, BAZ1A, SURF4, ARRB2, TPT1, CREM, USP32, MYBBP1A, SNORD12B, SLC25A14, ASPSCR1, SOX21, USP22, ANKRD27, TRIB1,
PSMC3IP, TCFL5, SNORA17A, GNB4, L2HGDH, RAB39A, CCDC117, ALDH5A1, CCDC167, PBLD, EOGT, NUP93, SRRT, GLTPD2, ANKRD39, INO80E, TOB1, DDHD1, ANG, SMPD2, DEGS1, RNASET2, PGLS, NTSR2, LCA5,
ST3GAL1, C1orf216, METTL13, SPR, MEF2D, URB2, ZNFX1, TBC1D20, PDE7A, SEC63, HDAC3, TCAIM, BTG3, ARRDC4, DDX46, YWHAH, NT5DC3, GTF3C4, ACER2, SLF2, PCK2, PPM1G, NMRAL1, PSMA1, TOE1,
MLF1, ST6GALNAC3, SLC25A5, MIR2276, AP1S2, EIPR1, E2F2, PSMD9, DDX56, CEP70, GXYLT1, CMTM4, HPD, POLK, PCDH1, DHX9, GID8, CCDC112, DCPH1, ME2, POLE2, FZD9, ALX4, CASP2, TOB2P1,
CBX2, VKORC1, CENPP, PPP1R13L, RNF32, LMCD1, CCDC85B, CCDC107, TADA2A, INO80C, ANAPC10, ABRAXAS1, HECTD1, B4GALT1, NOD1, KIF26B, CMSS1, TMEM70, CCDC88A, HILPDA, PICALM, LUC7L, IQCB1, NUCB2, PIEZO1,
CBFA2T2, CCDC148, N4BP2, PMS2, CRACR2A, INTS3, FN3K, UCP2, PIK3IP1, PRR16, BATF3, DDX1, STX17, NME3, ZZZ3, CLK2, COX20, SNHG8, NFYB, LAMB1, EBNA1BP2, TMEM97, LUC7L2, ATG3, FOXN2,
DBF4, CENPU, CISD2, DHX40, MST1R, EPC1, SYCE2, MAPKAPK3, RCOR3, BORA, COL6A4P1, TYMS, ANKRD13A, POLD1, SRSF8, YTHDF2, RPS7, DRAM1, E2F7, BTBD7, HIF1A, METTL1, EXPH5, CSTF2T, ACTR3B,
ENKUR, PIMREG, CBX1, SDF2L1, NME6, CENPA, N4BP3, ORMDL1, YTHDF1, CELSR3, CDC5L, SMURF2, FAM53A, CNBP, MUTYH, RAMAC, EDF1, MYBL1, STARD10, ESD, CCDC86, ZNF3, FUCA2, DLEU2, SCO2,
DDAH1, EXOSC5, LRATD2, KIF27, DLAT, PC, METTL2A, LYPD4, PCGF2, SERTAD1, SNX18, RBM43, CEP63, SH3BP2, SNORA16A, ASAH2B, RGS2, DYNLRB2, PNMA1, CCND2, ZFP82, PATL1, CNOT8, HSPB1, IWS1,
KCNC3, NSUN5, SKA2, ATXN10, AGTPBP1, PNPLA8, TEAD4, PFN1, LAGE3, PDK3, BUD13, LDLRAD3, CSE1L, LAPTM4B, ULBP1, ARPC5, SOAT1, RPTOR, RMDN3, NFKBIZ, PRDM10-DT, SNORA84, CNNM2, ABHD17C, RTTN,
KHDC1, CCDC51, MIR3178, PHF1, HNRNPR, SLC25A33, ARRDC2, SNORA44, RILPL1, IER2, ANXA6, LOC729506, DCTN5, TTC12, STX18, CNTD1, UBE2Q2, TAF5L, TMEM185B, SLC36A4, TRPC4AP, NEURL1B, ATP5F1A, CAMLG, NAPEPLD,
ZNF451, ANXA2, MIR4738, RPP40, RFX3, SH3BGRL3, MIR4734, ATP23, KLF7, FAHD1, CAHM, STKLD1, ANGEL2, LOC389247, FBXL17, TXNL4A, TADA1, GPR37, MIR92B, PLSCR3, RNF157, ITGB1BP1, UBE2E3, M6PR, B4GALNT1,
MRPS6, TSLIG3C, DCAF10, TSKU, P4HA1, EXOSC2, MADD, NDUFC2, NR1D1, KBTBD2, ZCCHC7, DBI, SRBD1, ZNF274, CIAO3, FDXR, RGS9BP, SLC33A2, MIR9-1, SLC35G2, C9orf40, ACP1, CENPI, WNK1, BCL7A,
MIR4449, TAF7, PTEN, MSH6, ZNF518B, DDX11, TRAPPC8, GEMIN5, LINC01547, MMS22L, ST7L, PDCD4, SMIM7, UBQLN1, MRPL57, UGGT1, DAGLB, TRAPPC12, CDK1, IDE, TGFB2, ADISSP, PGP, MYB, LBR,
C2CD5, LOC399815, CEP83, ATP2A1, C15orf40, ZCWPW1, CFAP20, MVK, TPD52L2, USP36, HEXA-AS1, CENPN, SRSF2, SPG11, AVL9, TMEM109, LRRC10B, THAP7-AS1, GSR, WAPL, LRRCC1, TMEM80, CEBPD, CTTN, SNORD28,
ESF1, SRD5A3, WDR89, LRRC8D, KIAA1143, ZBTB1, FASN, MXD1, POGLUT3, SNHG1, THAP8, RCN1, ITGB8, CHERP, C19orf48P, NUP214, C9orf72, SFI1, CUL1, ABHD14A-ACY1, MAPDA, WDR4, CAPN7, MFSD1, DOP1A,
ELL3, NABP2, AP3S2, RASAL2, NUP58, CPEB1, HS3ST3B1, DOCK11, LNPK, ATP9B, NAA25, PTHLH, TMEM200B, NADK, SLC39A11, TBX6, INKA2, CDKN2AIP, DDX39B, OSBPL1A, DTWD1, H2AZ2, C20orf96, RMND1, GEN1,
MIR1282, TMEM175, CHAF1A, UBE3C, RIOK2, PRKAR1B, ATG16L1, IRF2BP2, ABCC4, SERGEF, TM7SF3, LOC150776, WASHC4, CAV2, RAP1A, SNAI1, GSTP1, URGCP, MARVELD1, DCLRE1C, FOXN4, MFSD11, PMS1, SNRPA1, TOMM5,
NHLRC2, TEDC2, PFN2, CHRNB4, VPS13A, PHF19, MARCHF3, PDCD5, SCARNA2, WDR54, UHRF1, PDXP, CTDSPL, MRPL24, CIPC, LOC100289230, IFT81, REPIN1, PITPNC1, CEP55, TRIM56, CNNM4, UBXN2A, THAP11, GJC1,
BARD1, TSLIG3A, DIPK2A, TDG, SHLD2, TMEM65, TAF1B, FAM174C, ZNF497, AGAP1, SLC7A5, ANKRD49, ZNF324, PGD, KLLN, CNP, POLR2I, GUSB, LDHA, THAP5, PODXL2, SLC66A3, TSLIG1, SMCHD1, DUSP1,
SIL1, PAFAH1B3, FN3KRP, BTD, CDK20, H3-3A, ODF2, MDN1, GOPC, GEMIN4, TMEM186, FOXRED2, SPATA33, SUGT1, PET117, ATL3, DHX29, HAPSTR1, HSPE1, SETD6, ABCA15P, HNRNPH3, GAB2, CCDC169, FAM133B,
FBXO30, TFAP4, HGS, CITED1, CTXN1, USP37, CDHR2, SUPT5H, MGST3, LRBA, SLC1A5, CFLAR, RIC8B, SLC37A4, POLR3G, BLM, ZNHIT1, HCN3, ACTN1, RANBP3, POP7, MRPS34, CLCN2, CADPS2, EPCAM,
RMC1, PLEKHG4, PPP5C, LINC00574, SNX5, LINC00467, ZNF324B, ANKRD13C, COA4, RAD51C, RBM14, THUMPD3, E2F8, HTRA2, TASOR, SLC26A2, LOC728613, ZNF276, PRMT7, PCYOX1L, PIGZ, OSTM1, SFT2D2, SGF29, CDC42BPB,
SPCS2, EFNA5, BMP6, IKZF3, CDK10, CIRBP, CDK5R1, ECH1, MON2, PDE12, SDHAF3, CCNO, GBX2, CFDP1, TRIM32, RCCD1, USP39, HMGN3, PARN, SERINC5, CSTF3, C16orf95, FABP5P3, SNAPC4, DRAP1,
CHKA, ABHD14A, KIF23, FIBP, MATCAP2, PDE8A, TXNDC16, TAF6L, SIX5, ARF6, MESP1, FIGNL1, KDM4C, FMR1, PSAT1, REV1, RBM12B-AS1, CTPS1, MLXIP, BUB3, PKNOX1, CAD, RHOG, VRK1, CACYBP,
SOCS3, TUG1, OXA1L, COLGALT2, NPL, TELO2, DENND6A, ALDOA, CC2D2B, PALD1, FOXD1, DUS3L, NUP85, GTF3C2, ZBTB10, SMC1A, FMNL3, OGDH, WDR41, ZNF438, MIR4787, DBIL5P, LOC145783, JMJD4, PPP3CC,
DUSP23, CLEC11A, GNPAT, MEGF9, SPIN4, MIR3651, NPM1, GRPEL1, CDC7, TMSB15A, RAB11FIP3, RGS16, MAP7, RBM15, USP1, CD47, PBK, DNAJC2, NUDC, CNN3, ZNF544, CDCA3, KNTC1, PDHB, HERPUD2,
WBP2NL, CYP20A1, IARS1, RFWD3, TCP1, MMAA, SNRNP25, ZNF239, HNRNPL, HOXD8, CCDC82, HSD11B2, EP400P1, AP1S1, ACE, ZNRF2, PROCA1, C8orf82, ARID3A, DDX3X, IL13RA1, RAB1A, TRMO, SHROOM1, USP14,
ZC3H7A, ULK3, HERC4, MCMBP, KPNA4, CENPS-CORT, RGS10, TIMCC, MESP2, RBM12B, SMPD4, GCC1, PPP4R3A, TDP2, NOP16, FAM111B, ELOVL1, MMP15, AP4M1, KDM8, DCTPP1, LOC100507557, SGO1, RHBDD1, BCKDHA,
TASOR2, PRTFDC1, NDUFAF2, ALDH1B1, KEAP1, TFDP2, CSAD, SNAR-F, POLR2D, NCBP1, HOXC13, FZD4, POT1, NCAPH, TRMT2A, TRAPPC10, USP5, ZNF496, HES1, RNF130, RNF144A, ARHGDIA, SCAP, VSIG10L, PEX10,
PLEKHA8P1, MIR4674, TLE3, C1orf74, HLTF, RNF115, PIN4, NAMPT, MTRES1, TOMM20L, JMY, GPC1, ARMC6, SAR1B, SMG9, APMAP, MIER2, TRA2B, MLLT1, CHTF18, ERMP1, LANCL2, SMG1, MED30, MYBL2,
GPN3, MIR3917, LOC100129917, NCOA5, SIX1, VPS9D1, NUAK2, ENO3, RAB11FIP5, AKAP10, SYNJ2, FHOD1, QNG1, SLC6A6, RSBN1, PHF20, ARMC7, TERF1, NDUFB2, CPOX, TUSC3, PYCR2, HAUS8, LETM1, MAP2K7,
OTOP2, SRSF1, SPATA2L, MRPS35, LOC93622, ZFR, EBPL, SLC35F3, ZNF599, PGK1, MIR4741, CCSAP, PIGF, MKRN1, LAMP1, BCAT2, GORASP2, ACTL8, INSIG1, PMAIP1, NOP14, RELL2, DIP2A, MEX3C, DOLK,
DCAF17, NBR2, ETNK1, LY75-CD302, EMX1, PHETA1, MIR4258, ESCO1, ING5, GABPB1, BRSK2, PLXND1, ASF1B, GPHN, EIF2AK1, PPARGC1B, PRIM1, LOC100133315, PTPRS, MIR193A, HNRNPDL, GUCD1, OBI1, MTFP1, ZNF180,
MDM2, FANCB, NUP188, LNP1, ACY1, JAG2, RNU6ATAC, C10orf88, TGFBRAP1, PYGL, EEA1, GET4, GPATCH8, TMEM258, MCM4, DCLRE1A, SLC9A2, ERCC8, MIR132, TIGD7, TSSK6, ZKSCAN2, CDPF1, ARMC5, RIF1,
OXLD1, WDHD1, SLC38A1, BANP, ANGEL1, TNFRSF10A, FANCC, DPH5, EXOG, RAP2B, RABL6, TOR3A, PARP6, SLC22A4, LDHB, DNA2, AGBL3, NAGK, SLC9B1, TAF4B, SGSM2, ADSL, PLEC, SECISBP2, HERC1,
NKX3-2, SH3GL3, ZNF326, TIMM8A, TRIM47, RPL36AL, LOC81691, POLR1F, FIP1L1, TGIF2-RAB5IF, DTYMK, DERL2, FOXL2NB, MNS1, PNMT, CDC73, ASXL2, APRT, FAM234A, PPWD1, SYPL1, ARL3, AUNIP, ZNF280C, LINC00235,
SAXO6, ZNF594, NEMP1, REV3L, BICD1, LEKR1, RFC1, ATPAF1, EBAG9, ARMC10, NAA40, MAP2K2, C3orf80, AFG3L2, GLUD1, DNAJB9, COPS6, ZNF843, TMEM167B, RNF38, DDX55, PSMC4, NETO2, PPP1CB, GRK6,
ZNF510, CCR10, DNAJC3, WDR45, AGBL5, UBE3D, NR4A2, PEX2, DR1, SACM1L, STK25, KHDRBS1, PPP1R27, ZBTB14, MEF2A, ABCB6, MLH1, ITGB1, STT3B, PSTK, PIGP, EMC2, SLC25A13, LOC100288181, FBXO17,
PNPO, SNX19, UFSP1, TERT, TTC33, UTP14A, LOC100506207, KRR1, CCDC18, TOMM20, PPT1, CA13, PCGF6, SKIDA1, PRKAR1A, MOB4, NOTCH1, CAPN15, SLC16A6, CCDC180, NIBAN1, MIDN, NUDT15, CETN3, CTCF,
DNAJA2, SMS, CYREN, TUBA4B, PIAS1, CD320, IQGAP2, RAB8A, CABLES2, CTBS, HSPA9, TBK1, YPEL1, TNFRSF1B, ENHO, LPXN, SLC35D4, IRS2, CAPZA2, DMC1, GCSH, RAD54L, DDX39A, FEN1, CNPPD1,
EME1, IL10RA, AGPS, METRN, THNSL1, SH3GLB2, SLC35A3, GPR180, FPGS, NDUFAF6, NEK3, NUBP1, XPO4, RBM4, CEP162, VRK2, BLOC1S4, ADAM15, BRIP1, EMP2, TUBA4A, DDIAS, BSG, MCUR1, COMMD10,
EFCAB13, CEP131, SGSM1, CHD9, WRNIP1, RGS5, ERCC6L2, DEPDC7, CNOT4, RASL11B, NUP205, LOC113230, DERL3, TNFAIP8, PAIP2B, CDC25A, DTX3L, EML4, B3GALNT2, ZNF783, STAT1, AIFM2, BRWD1, FTCDNL1, AKR1A1,
SLC25A5-AS1, DDX19A, ZFP36L2, FUT2BP, PPP1R3E, EEF1AKMT3, MIR3652, TMEM143, SLF1, HGSNAT, P4HTM, MIR762, TMEM245, PRKDC, CDK5RAP2, TSLIG3B, NFYC, IL4I1, THAP7, ZNF770, SLC36A1, PYCR1, MMAB, FADS1, MCRIP1,
MPHOSPH10, TMEM179B, XTBD1, FOS, EZH1, MIR345, STX10, ZNF644, FGF14-IT1, KATNA1, IGF2BP2, TEDC1, IMPACT, DHPS, SLC66A1, NT5C, MIR9-3, MGAT4B, SOCS1, PPP2R5A, ADAT1, LINC00324, HIGD2A, NDUFS1, PTMA,
SCML2, ATP6V0A1, CREB3L4, SNF8, BOK-AS1, ANP32B, GGA2, HEATR3, HES4, DDN, KATNAL1, VLDLR, NSMCE4A, DICER1, CKLF-CMTM1, GPR19, VAPB, ME1, HIRIP3, ZNF283, MICAL2, TRMT13, PRR7, AFMID, NCAPD3,
FKBP4, METTL8, SLC39A14, NAB2, LOC284648, AGPAT5, RAD9B, QTMAN, PRXL2B, ZFP91, NKTR, CEP68, APLP1, JRKL, TPD52, AP3M2, MTR, RNF125, HIRA, VPS13C, C5orf24, VAC14, UBR7, PEDS1-UBE2V1, LBX2,
ATAD2, PPIH, CFAP58, TRIP4, SLC30A6, LOC100270746, CKB, EXO5, MLYCD, SON, ICAM5, MAP2K1, C2orf68, ACACA, ARL2, PAXBP1, ODC1, CPD, MYLK-AS1, RPIA, FKBP10, ZNF551, ZNF846, SNORD12C, LOC646903,
B3GALT6, GLE1, SASS6, DDX20, ZC3HAV1, KCNQ1OT1, PLS1, SNX17, MKKS, CTSH, CHMP1A, WEE1, GTF2H1, TAF9, ZNF574, CRCP, MGME1, TUBGCP3, COMTD1, PLAAT3, ALDH4A1, DUSP7, ZNF800, EMD, ACOT13,
ACTR5, PUSL1, SNX30, GTF3A, TTC41P, HEMK2, NOP58, VDR, PRPS2, TESK1, ZNF837, ARL2-SNX15, TK1, SAYSD1, MEPCE, SLC25A10, SPART-AS1, CIDECP1, HMGN2, SLC38A2, SLCO4A1, ELP2, MIR130B, SCMH1, UBE2D2
